microRNA set: CAUCCUG
Species: Homo sapiens
Database: miEAA, miRBase Seed family mature

microRNAs (1):
hsa-miR-4793-5p
